Gene group: M100 metalloendopeptidases (M100)
Species: Drosophila melanogaster
Database: FlyBase gene groups
Identifier: FBgg0001742
Parent terms: subgroup of Metallopeptidases (MPEPT)

Members (1):
- mh (maternal haploid)
